# ZNF224 (zinc finger protein 224)

Organism: Homo sapiens
Source: ChEA3 tissue library, endocrine glands
Content: genes co-expressed with the factor in samples of this tissue

Co-expressed genes (300):
SETDB2, DMTF1, SETD2, WDR27, XAF1, RBM39, ANKRD36B, EML4, AC024560.3, TDRD3, ZNF100, BRWD1, EXD3, NSD3, AGO4, OGT, B4GALNT2, ODF2L, EVI5, WSB1, ZNF846, ZNF596, ZNF585A, TNRC6A, REL,
ANAPC4, CES3, KMT2C, FYB2, ZNF136, BTBD8, RELCH, PHYKPL, ZNF559-ZNF177, ZNF594, ZNF682, EFCAB3, RBM33, ABI2, EPC1, GON4L, FBXW7, NKTR, CENATAC, DPY19L1P1, SF3B1, STK33, ZNF655, ZNF431, CHKA,
IKBKB, ARHGAP4, ZNF233, CFAP69, DOP1A, GPCPD1, BAZ2B, MTRFR, ZSCAN30, ARHGAP42P4, EPM2AIP1, FBXO15, AC008072.1, PCM1, DDX17, STARD9, PMCHL2, SMG1P3, BOD1L1, AC145141.1, N4BP2L2, ATXN3, SECISBP2, RALGDS, PGBD2,
AKAP9, RUFY3, TIA1, FRRS1, RNPC3, INTU, CCNL2, CSMD2, DYRK1A, MON2, CLK1, AMY2B, ALMS1, ARGLU1, PRPF39, ETF1P2, PAXBP1, OXNAD1, OMD, FNBP4, FRK, ZNF14, SHPRH, ERVW-1, DELEC1,
SETX, PNISR, NISCH, MDN1, ZKSCAN5, TPTE2P2, NCBP3, ADPGK, RTEL1-TNFRSF6B, ZNF221, TUT4, CREBZF, NOPCHAP1, RP11-74M13.4, SAMTOR, CATSPERH, UBN2, DCDC2B, TTC14, ZNF197, DDHD2, FAM111A, ALG13, APC, STAG3L5P,
RP11-274B21.1, ZNF471, LRIG2, ZNF700, AHSA2P, ZNF621, SAV1, MSANTD2, PRLHR, RBM5, SLC47A2, TMEM135, HNRNPLL, ZNF646, THOC1, ANKRD36C, B3GALT2, KANSL1, KRTAP9-6, OGN, TAL1, ZNF767P, RP1-278E11.3, ZC3H7A, TRRAP,
CEP95, CPLANE1, DDHD1, ZNF84, SMG1P1, CTD-2179L22.1, LUC7L2, CFAP70, MROH8, SIAH1, ZNF543, FAM133B, FGF4, ZNF782, DICER1, TFPT, SMG1, RPL10AP1, SOCS5P4, FAM228B, FPGT, AC138744.2, RP11-577N1.2, HTR1DP1, FAM186A,
CEP295, MYO5C, HECTD4, SLC2A3P2, LCLAT1, DNAH1, RP5-972B16.2, HYKK, RP11-748H22.1, KIAA1328, RP11-142L4.3, ALPK1, SMG1P5, ARL6IP6, RP11-220D10.1, SZT2, RABGAP1L, SPATA31G1, POTEC, HBZ, RPAP2, DBF4, HMGN2P7, PMS2P3, ADAM28,
SETD5, ADGB, PCLO, SDCCAG8, USP33, CTD-2576F9.1, CRBN, ARHGEF7, GREB1L, CHD6, GOLGB1, DNAH6, TP53BP1, SCAF8, ZNF91, PILRB, ZNF407, DBF4B, MRPS25, BIRC6, KRR1P1, RALGAPA1, KMT2A, ZNF436, MTR,
ZNF124, ZNF343, COL4A3, WASH5P, ZNF17, DIP2A, WDR19, ESCO1, PHIP, PPP6R3, HERC1, KLRD1, EFHC1, AC063976.7, SFSWAP, CCDC83, RP11-848G14.5, RP11-557J10.3, CARINH, NPIPB5, FGF13, LYST, AC068137.13, ZFPM2, AC023491.2,
ACAD11, MTSS2, NR1H4, RASEF, RDH5, AP000936.1, ATP9B, ZNF44, ZNF264, ZNF615, AL356053.1, USP47, CNTRL, ANKAR, SYNE2, ANKRD36BP2, FTH1P2, AKR1B15, TMEM236, NSUN5P1, CCDC169, ZNF717, REV1, CEP192, PCNT,
PLCG2, HIPK1, KDM2A, ZNF334, SHC4, SLC25A27, KDM4C, DDX51, MYO15B, TENT2, ABCA10, RSRP1, TARBP1, SS18L1, TRMT44, MIPOL1, CAPN7, TANC1, ZNF451, GABPB1, TRIM22, CUBN, SPTLC3, MED9, RIF1
